Organism: Caenorhabditis elegans
Source: Alliance of Genome Resources curated wild-type expression

Genes expressed here (1):
- elt-1 (GATA-type domain-containing protein;Transcription factor elt-1): (L2 larva Ce, RNA in situ) PMID:29108019

Structure: V3L.a
PostembrAnterior daughter cell of V3L, fuses into postembryonic large hypodermal syncytium hyp7.
Identifier: WBbt:0004278
Parent terms: is a hyp7 precursor cell
